SALL2 human tf ARCHS4 coexpression
Homo sapiens, Enrichr library ARCHS4 TFs Coexp

Set type: genes whose expression correlates most with the named gene across public RNA-seq samples
Resource: http://amp.pharm.mssm.edu/archs4

Genes (299):
MAGI1 LARS2 HES3 NANOG CLN8 SAE1 NXN CENPV MAD2L2 FAM169A SSB EXTL3 OGA ZFP42 ZIC3 RASL11B CRB2 BPTF AUTS2 FBN3 GINS1 PODXL ZNF732 PFAS PSAT1
AASS JARID2 SYT6 MEGF10 CCNB1IP1 TENM3 ADD2 IGLON5 PRDM14 PLA2G3 NASP SCRN1 DNMT3B FOXH1 TIMELESS SINHCAF HSPD1 RRAS2 ZNF423 CD24 ARID3B KIF26A LAPTM4B GLDC RBPMS
RIMS4 HMGA1 ZBTB12 BUB1B PSIP1 MYEF2 SMO EHMT2 IGFBP2 NR6A1 LDHB ZMYM3 ADGRL1 SNRPF NALF2 PHC1P1 POU2F1 CIB2 GLI2 IPO5 SCGB3A2 VANGL2 ZIC5 TMEM97 NPM1
COL26A1 CACHD1 ARMCX2 PIMREG AFDN ZDHHC22 NUCLEOLIN APELA RP11-240B13.2 JADE1 PAICS INPP5F ZSCAN10 CECR2 NKAIN1 NLGN2 SYNGAP1 MARCKSL1 ACVR2B HSP90AB1 COL4A6 PARP1 SLC7A3 MSH2 PTPRS
ZNF770 KDM5B IGF2BP2 HNRNPAB G3BP2 HHLA1 PLEKHA8 IPO9 SMARCD1 ANKRD18CP KLHL23 VASH2 DPPA4 LIN28B SLC16A1 CBS PRR36 MTA3 SOX2 RPL17 NONO GPR176 IL17RD GULP1 FDFT1
SMARCA4 KHDRBS1 KNOP1 CA14 FZD3 DPYSL4 NES SBK1 OBSL1 HTR7 POU5F1 LLGL1 IGF2BP3 TENT5B GJA1 SPINDOC HNRNPD OAZ2 RPS15AP38 BCAT1 HNRNPA1 ITSN1 CHAF1A TUBB TUNAR
HMGB3 POLR3G USP44 IGDCC3 LOC102724560 PRTG EPHA1 L1TD1 C13orf42 NT5DC2 MDK PLCXD1 LRIG1 ABI2 CYP2S1 NLN SFRP1 ELOVL6 ZNF462 SALL4 CRIPTO ABHD12B TSPAN18 PTPRG TYRO3
RPL39L EFS LMNB1 ZNF532 PAWR CAMKV FOXD3 PCDH1 G3BP1 RCOR2 SALL1 YWHAE BMPR1A DBN1 HELLS GRIK5 N4BP3 NIPSNAP1 AKIRIN1 PHGDH MYH10 ADH5 KLHDC7A B4GALNT4 GABRB3
TMSB15A NUCKS1 TCF3 SSBP3 TDRP PHC1 SUPT16H FZD7 ILF3 TEAD2 CHEK1 RND2 CDC25A KDM1A AIF1L CBX2 SERBP1 JPT2 MSH6 HDAC2 TRIM24 TRIM71 PLEKHG4B RGMA WWC2
QSER1 TRIM28 CHD4 SLC39A10 SEPHS1 IGF2BP1 PATZ1 WSCD1 ZIC2 CBX5 DEPDC1B VRTN RP11-520B13.8 GPC4 CHD7 PDZD4 SNRPN MFAP2 XRCC5 PTPN13 ZNF589 MAGED4B PNN BEND3 TERF1
HNRNPA2B1 ALDH7A1 SEMA6A TBC1D16 CACNG7 GRID2 ZNF608 TET1 NINL CTBP2 SOX13 ANOS1 WDHD1 SMARCA5 PCYT1B ZNF738 WASF3 ADNP2 CLDN6 RBPMS2 CBX1 ROR1 ZNF649 FGFR1 ZNF219
DPYSL3 UGP2 SFRP2 ADAMTS19 RHBDL3 TMEFF1 LRRN1 RCC2 TCF7L1 LRRK1 ZNF618 SMARCC1 GJC1 HIP1 CNMD LARGE2 FRAS1 ADAMTS7 ADGRL2 NLGN4X GFPT2 DNMT3A MFGE8 BCL9
